# Skin cancer non melanoma childhood

Organism: Homo sapiens
Source: Enrichr library Rare Diseases GeneRIF ARCHS4 Predictions
Set type: genes associated with a disease
Resource: https://www.ncbi.nlm.nih.gov/gene/about-generif

Genes (200):
ABCB5, ABCD1, ABR, AGPAT3, AKT1, AMDHD2, ANAPC2, ANXA5, ARAP1, ARFGAP1, ARHGDIA, ARHGEF11, ARHGEF18, ARHGEF2, ASAH1, ATG2A, ATN1, ATP10A, ATP1A1, BACE2, BCAN, BEST1, BIRC7, C10orf90, CABLES1,
CAMTA2, CD63, CD81, CDH19, CDK2, CIC, CLCN7, CRTAP, CSNK1D, CSPG4, CTNNB1, CTSA, CTSD, CUL9, CYTH3, DAB2, DCT, DNM2, DPP7, DSTYK, DUS1L, EML3, ERBB3, ERF, EXOC3,
FAM167B, FAM53B, FARP2, FBRS, FMN1, FRG2DP, GAA, GAK, GAPDHS, GAS7, GBA1, GHDC, GLMP, GMPR, GPAT4, GPNMB, GPR137B, GPR143, GPR161, GPS1, GRAMD4, GRINA, GRN, GSTP1, HDAC10,
HEXA, HMCN1, HMG20B, HS1BP3, HSF4, HTT, IGF2R, IGSF8, INPPL1, INTS1, ITPKB, KCNAB2, KIAA0930, LENG8, LMF2, LYST, LZTR1, LZTS1, MAN2B1, MAN2C1, MAP3K11, MAP3K3, MED15, MELTF, MFSD12,
MGAT1, MICAL1, MIMS2, MINK1, MITF, MLANA, MMP17, MROH1, MTMR2, MYO5A, MYO9B, NAGLU, NAV2, NBL1, NPLOC4, NQO1, NT5DC3, NUCB1, OCA2, OSGIN1, OSTM1, P2RX7, PACSIN2, PHACTR1, PIR,
PLEKHM2, PLEKHO2, PLOD3, PLXNC1, PMEL, PNPLA6, PPARD, PPARGC1A, PPP1R9B, PSAP, PTPN23, PTTG1IP, RAB11FIP3, RAB32, RAB38, RAB5C, RAI1, RAPGEF1, ROPN1B, RTEL1-TNFRSF6B, RUSF1, SBF1, SBNO2, SELENON, SEPTIN9,
SGK1, SGSH, SIRPA, SLC16A6, SLC18B1, SLC1A4, SLC23A2, SLC24A5, SLC38A10, SLC45A2, SLC4A2, SLC5A4, SORT1, SOX10, ST3GAL4, ST6GALNAC2, STAT6, SUN2, TAOK2, TBC1D16, TBC1D7, TDRD12, TEKTIP1, TEX2, TFAP2A,
TIMP2, TLN1, TMEM127, TNFRSF14, TNS3, TOM1, TPCN1, TPCN2, TPP1, TRAK2, TRPM1, TTYH3, TYR, TYRP1, UAP1L1, UCN2, USF2, USP19, VAT1, WDR81, WDTC1, ZFYVE26, ZNF276, ZNF316, ZSWIM8
